Organism: Homo sapiens
Source: Gene Ontology annotations
Aspect: biological process
Evidence codes: IMP mutant phenotype; NAS non-traceable author statement

Genes annotated directly (2):
- ESPL1 (extra spindle pole bodies like 1, separase): involved in, NAS PMID:12194817
- WAPL (WAPL cohesin release factor): involved in, IMP PMID:19696148; IMP PMID:21111234

Further genes annotated to more specific terms (4):
ATRX NAA10 TNKS TRIR

GO term: negative regulation of sister chromatid cohesion
Any process that stops, prevents, or reduces the frequency, rate or extent of sister chromatid cohesion.
Identifier: GO:0045875
Synonyms: down regulation of sister chromatid cohesion; down-regulation of sister chromatid cohesion; downregulation of sister chromatid cohesion
Parent terms: is a regulation of sister chromatid cohesion; is a negative regulation of cell cycle process; is a negative regulation of chromosome organization
Regulates: negatively regulates sister chromatid cohesion
Child terms with annotated genes: negative regulation of maintenance of sister chromatid cohesion (4)
